Organism: Rattus norvegicus
Source: miEAA, GO Annotations indirect mature

microRNAs (1):
- rno-let-7d-3p

microRNA set: nucleosomal DNA binding (GO:0031492)
